Organism: Rattus norvegicus
Source: Gene Ontology annotations
Aspect: biological process
Evidence codes: IBA biological aspect of ancestor; IDA direct assay; IEA electronic annotation; IMP mutant phenotype; ISO sequence orthology; ISS sequence or structural similarity

Genes annotated directly (10):
- Akr1c1 (aldo-keto reductase family 1, member C1): involved in, ISO
- Cyp19a1 (cytochrome P450, family 19, subfamily a, polypeptide 1): involved in, IDA PMID:19665544; IEA; ISO
- Hsd17b1 (hydroxysteroid (17-beta) dehydrogenase 1): involved in, IDA PMID:8612487; IEA; IBA; ISO
- Hsd17b12 (hydroxysteroid (17-beta) dehydrogenase 12): involved in, IEA; ISO
- Hsd17b2 (hydroxysteroid (17-beta) dehydrogenase 2): involved in, IDA PMID:8612487; ISO
- Hsd17b6 (hydroxysteroid (17-beta) dehydrogenase 6): involved in, ISO
- Hsd17b7 (hydroxysteroid (17-beta) dehydrogenase 7): involved in, IDA PMID:9658408; IEA; ISO
- Hsd17b8 (hydroxysteroid (17-beta) dehydrogenase 8): involved in, ISS; IBA; IEA; ISO
- Rdh8 (retinol dehydrogenase 8): involved in, IEA
- Star (steroidogenic acute regulatory protein): involved in, IMP PMID:16579833

GO term: estrogen biosynthetic process
The chemical reactions and pathways resulting in the formation of estrogens, C18 steroid hormones that can stimulate the development of female sexual characteristics. Also found in plants.
Identifier: GO:0006703
Synonyms: estrogen anabolism; estrogen biosynthesis; estrogen formation; estrogen synthesis; oestrogen biosynthesis; oestrogen biosynthetic process
Parent terms: is a estrogen metabolic process; is a hormone biosynthetic process; is a steroid hormone biosynthetic process
